Set: PMC7393105-42003 2020 1124 MOESM6 ESM.xlsx-genes Down Newborn MET humanSCZ-Gene Symbol MET
Species: Homo sapiens
Database: Enrichr library Rummagene kinases
Study: PMC7393105
Set type: gene sets mined from supplementary tables of open-access papers
Resource: https://rummagene.com/

Genes (164):
ABCA1, ALDH5A1, APMAP, ARHGAP11A, ARIH2, ATP2C2, B9D1, CAMK2G, CASP7, CASQ2, CCDC86, CEACAM19, CELSR1, CEP57, CEP70, CEP78, CERS4, CHAF1B, CHD2, CHD4, CHSY1, CMSS1, COQ7, COQ8A, COX6B1,
COX7A2L, CSRNP1, DAAM2, DDIT4L, DDX46, DDX56, DHTKD1, DLX2, DNPH1, DYNLT2, EIF3D, ELP6, ENO1, EPC2, ERCC5, ERMN, ERN1, ETNPPL, EYA4, EZR, FAM110A, FANCM, FBXL22, GAN, GDF6,
GLCCI1, GNA14, GSE1, GSTZ1, GTF2F1, GTF2IRD1, H3-3A, H3-5, HAGHL, HAS1, HEBP2, HEG1, IFNA1, IFNA10, IFNA13, IFNA14, IFNA16, IFNA17, IFNA2, IFNA21, IFNA4, IFNA5, IFNA6, IFNA7, IFNA8,
IFT52, IGF2BP3, IL10, IP6K2, KNCN, LCN8, LEFTY1, LMNA, LRRC17, LRRC47, LY6H, MACO1, MAGEE2, MCM6, MDC1, METTL24, MFAP5, MID1, MMADHC, MOCS1, MPDU1, MYADML2, MYL3, MYO3A, N4BP2L1,
NFRKB, NGFR, NMU, NNAT, OGDHL, PARP16, PDIA2, PDK4, PDZRN3, PEG10, PGAM2, PHF21B, PILRB, POLE3, POU6F1, PRELID2, PRKAB1, PSMB1, PSMG4, PUSL1, PXMP4, RAB25, RAD18, RAE1, RANBP3L,
RASL11A, RIOK2, RNF169, RPAP3, RPL24, RPL5, RPL7A, RSL1D1, SDHAF1, SEC14L5, SERINC2, SLC16A9, SLC26A1, SLC30A1, SLC46A3, SMARCD1, SNF8, SNU13, STAT5A, THAP12, THUMPD2, TIE1, TINF2, TMEM223, TPD52L1,
TRAPPC2L, TTC4, TTPAL, TWF1, TYROBP, UBTD2, UBXN1, UBXN8, USE1, USP4, VASH2, VIPAS39, WNT5B, ZC3H6
